Golgi to vacuole transport
Aspergillus nidulans FGSC A4, Gene Ontology annotations

The directed movement of substances from the Golgi to the vacuole.

Identifier: GO:0006896
Synonyms: Golgi to vacuole vesicle-mediated transport
Parent terms: is a post-Golgi vesicle-mediated transport; is a vacuolar transport
Aspect: biological process
Evidence codes: IBA biological aspect of ancestor; IEA electronic annotation

Genes annotated directly (2):
- ANIA_01973 (v-SNARE protein VTI1): involved in, IBA; IEA
- ANIA_05710 (VHS domain protein): involved in, IBA; IEA

Genes annotated directly: involved in, IBA (7):
ANIA_04416, ANIA_08291, ANIA_05641, vps10, ANIA_07741, ANIA_00165, ANIA_08795

Genes annotated directly: involved in, IEA (4):
ANIA_02169 ANIA_05519 ANIA_06531 ANIA_07682
